# MAPKAPK5

Organism: Homo sapiens
Source: Harmonizome dataset PhosphoSitePlus Substrates of Kinases
Set type: kinase
Association: substrate-kinase associations from low-throughput or high-throughput phosphoproteomics data
Measurement: association by data aggregation

mitogen-activated protein kinase-activated protein kinase 5. The protein encoded by this gene is a tumor suppressor and member of the serine/threonine kinase family. In response to cellular stress and proinflammatory cytokines, this kinase is activated through its phosphorylation by MAP kinases including MAPK1/ERK, MAPK14/p38-alpha, and MAPK11/p38-beta. The encoded protein is found in the nucleus but translocates to the cytoplasm upon phosphorylation and activation. This kinase phosphorylates heat shock protein HSP27 at its physiologically relevant sites. Two alternately spliced transcript variants of this gene encoding distinct isoforms have been reported. [provided by RefSeq, Nov 2012] (NCBI Entrez Gene Database, 8550)

Genes (7):
DNAJB1, TH, RHEB, KALRN, PLA2G4A, TP53, SEPTIN8

Link: http://www.ncbi.nlm.nih.gov/gene/8550
